Gene set: Ganglioside GT1b (d18:0/26:1(17Z))
Species: Homo sapiens
Database: Harmonizome dataset HMDB Metabolites of Enzymes
Link: http://www.hmdb.ca/metabolites/HMDB11976
Set type: metabolite
Association: protein-metabolite associations by manual literature curation
Measurement: association by literature curation

Genes (39):
- CPTP (ceramide-1-phosphate transfer protein)
- B3GNT5 (UDP-GlcNAc:betaGal beta-1,3-N-acetylglucosaminyltransferase 5)
- PIGZ (phosphatidylinositol glycan anchor biosynthesis class Z (Gwada blood group))
- PIGY (phosphatidylinositol glycan anchor biosynthesis class Y)
- PLEKHA8P1 (pleckstrin homology domain containing A8 pseudogene 1)
- PIGK (phosphatidylinositol glycan anchor biosynthesis class K)
- PIGN (phosphatidylinositol glycan anchor biosynthesis class N)
- PIGT (phosphatidylinositol glycan anchor biosynthesis class T)
- PIGH (phosphatidylinositol glycan anchor biosynthesis class H)
- B3GALT5 (beta-1,3-galactosyltransferase 5)
- CD1B (CD1b molecule)
- PIGW (phosphatidylinositol glycan anchor biosynthesis class W)
- GM2A (ganglioside GM2 activator)
- PIGC (phosphatidylinositol glycan anchor biosynthesis class C)
- PIGB (phosphatidylinositol glycan anchor biosynthesis class B)
- PIGG (phosphatidylinositol glycan anchor biosynthesis class G (EMM blood group))
- PIGS (phosphatidylinositol glycan anchor biosynthesis class S)
- CD1D (CD1d molecule)
- PIGL (phosphatidylinositol glycan anchor biosynthesis class L)
- GBA2 (glucosylceramidase beta 2)
- PIGF (phosphatidylinositol glycan anchor biosynthesis class F)
- PIGA (phosphatidylinositol glycan anchor biosynthesis class A)
- PIGQ (phosphatidylinositol glycan anchor biosynthesis class Q)
- PIGU (phosphatidylinositol glycan anchor biosynthesis class U)
- PIGO (phosphatidylinositol glycan anchor biosynthesis class O)
- PIGX (phosphatidylinositol glycan anchor biosynthesis class X)
- GLTP (glycolipid transfer protein)
- CD1E (CD1e molecule)
- GBGT1 (globoside alpha-1,3-N-acetylgalactosaminyltransferase 1 (FORS blood group))
- PLEKHA8 (pleckstrin homology domain containing A8)
- NPC2 (NPC intracellular cholesterol transporter 2)
- PIGM (phosphatidylinositol glycan anchor biosynthesis class M)
- CD1C (CD1c molecule)
- PIGV (phosphatidylinositol glycan anchor biosynthesis class V)
- GPAA1 (glycosylphosphatidylinositol anchor attachment 1)
- LBP (lipopolysaccharide binding protein)
- CD1A (CD1a molecule)
- GLTPD2 (glycolipid transfer protein domain containing 2)
- PIGP (phosphatidylinositol glycan anchor biosynthesis class P)
